microRNA set: protein kinase C inhibitor activity (GO:0008426)
Species: Homo sapiens
Database: miEAA, GO Annotations indirect mature

microRNAs (106):
- hsa-miR-6127
- hsa-miR-509-5p
- hsa-miR-3199
- hsa-miR-30e-3p
- hsa-miR-6743-5p
- hsa-miR-1-3p
- hsa-miR-6721-5p
- hsa-miR-4756-5p
- hsa-miR-4688
- hsa-miR-377-3p
- hsa-miR-6858-3p
- hsa-miR-744-5p
- hsa-miR-4434
- hsa-miR-4652-5p
- hsa-miR-8485
- hsa-miR-328-5p
- hsa-miR-4525
- hsa-miR-222-3p
- hsa-miR-8052
- hsa-miR-6797-5p
- hsa-miR-1908-5p
- hsa-miR-4723-5p
- hsa-miR-766-3p
- hsa-miR-6870-5p
- hsa-miR-3612
- hsa-miR-6132
- hsa-miR-6133
- hsa-miR-4763-3p
- hsa-miR-4472
- hsa-miR-33b-5p
- hsa-miR-544a
- hsa-miR-30a-3p
- hsa-miR-1249-5p
- hsa-miR-6805-5p
- hsa-miR-562
- hsa-miR-4634
- hsa-miR-650
- hsa-miR-7111-5p
- hsa-miR-217-5p
- hsa-miR-596
- hsa-miR-4690-3p
- hsa-miR-362-3p
- hsa-miR-4638-5p
- hsa-miR-3175
- hsa-miR-770-5p
- hsa-miR-6826-5p
- hsa-miR-30d-3p
- hsa-miR-6756-5p
- hsa-miR-132-5p
- hsa-miR-141-3p
- hsa-miR-329-3p
- hsa-miR-3934-5p
- hsa-miR-5685
- hsa-miR-6130
- hsa-miR-5010-5p
- hsa-miR-1207-5p
- hsa-miR-4293
- hsa-miR-766-5p
- hsa-miR-6849-3p
- hsa-miR-1307-3p
- hsa-miR-6787-5p
- hsa-miR-4447
- hsa-miR-1321
- hsa-miR-6774-5p
- hsa-miR-4516
- hsa-miR-3141
- hsa-miR-663a
- hsa-miR-6894-5p
- hsa-miR-4515
- hsa-miR-6515-5p
- hsa-miR-4665-5p
- hsa-miR-338-5p
- hsa-miR-765
- hsa-miR-5703
- hsa-miR-625-5p
- hsa-miR-181b-3p
- hsa-miR-34a-5p
- hsa-miR-1275
- hsa-miR-764
- hsa-miR-33a-5p
- hsa-miR-4510
- hsa-miR-6512-3p
- hsa-miR-6878-5p
- hsa-miR-125a-3p
- hsa-miR-5698
- hsa-miR-3157-5p
- hsa-miR-486-3p
- hsa-miR-7154-3p
- hsa-miR-31-5p
- hsa-miR-4779
- hsa-miR-6129
- hsa-miR-6720-5p
- hsa-miR-4722-5p
- hsa-miR-4739
- hsa-miR-195-3p
- hsa-miR-485-3p
- hsa-miR-4802-5p
- hsa-miR-3925-3p
- hsa-miR-6766-5p
- hsa-miR-96-5p
- hsa-miR-92a-2-5p
- hsa-miR-6836-5p
- hsa-let-7e-5p
- hsa-miR-4687-5p
- hsa-miR-8070
- hsa-miR-16-2-3p
